Organism: Homo sapiens
Source: Gene Ontology annotations
Aspect: molecular function
Evidence codes: IDA direct assay; IEA electronic annotation

Genes annotated directly (1):
- FAHD1 (FAH domain containing oxaloacetate decarboxylase 1): enables, IDA PMID:21878618; IEA

GO term: fumarylpyruvate hydrolase activity
Catalysis of the reaction: fumarylpyruvate + H2O = fumarate + pyruvate + H+.
Identifier: GO:0034545
Parent terms: is a hydrolase activity, acting on carbon-carbon bonds, in ketonic substances
